Gene list: GATA3-20176728-TROPHOBLAST STEM CELLS-MOUSE
Species: Mus musculus (genes given as human orthologs)
Database: Harmonizome dataset ChEA Transcription Factor Binding Site Profiles
Study: PMID:20176728
Set type: transcription factor binding site profile
Association: gene-transcription factor binding site profile associations from low-throughput or high-throughput transcription factor functional studies
Measurement: association by data aggregation

Genes (771):
PAK1IP1, HERPUD2, AEBP2, GABARAP, FOXD2, GPR45, SLC25A25, H3C7, SLC7A2, INA, ROMO1, ILRUN, EIF2AK3, H1-4, GLTP, ZAP70, KTN1, PEBP1, RRAGA, FEM1B, REPS2, MTVR2, TJP3, USP28, UPK3A,
MYBL2, FGF2, COMMD8, GLYCTK, MAPKAP1, FAF2, MIP, PSMG2, BOD1, ZBTB7A, EDN1, LTO1, DDB1, RCC1L, CLNS1A, RRM2, ACVR2A, RTN4IP1, SLC30A2, TXNL1, PRMT5, NELFB, SMARCAD1, NXT2, CHMP4B,
CEP57L1, SLC38A10, SLC25A23, ENDOD1, APBB1, MYT1, RANBP10, PPP1R8, RBMX2, EMC4, POLH, ALAD, ADGRF2P, TGFBR3, ZFP64, BAG4, ATOX1, GP5, DISC1, ESRP2, NF1, BCO1, E4F1, IGF1R, EHBP1,
KRTAP5-1, TMIGD1, EPX, SMAD5, RGS2, ANGEL2, FABP12, MNAT1, PPP4R1, MAEL, UGGT1, PLRG1, ASB1, AMPH, SPESP1, NCDN, WDR1, MTO1, CAPNS1, GNB4, SPNS3, RNF31, ZNF213, SPSB4, GJB5,
PRRC1, CNOT2, LAMB2, BRF1, MLXIPL, PDE6D, DPPA2, SGMS1, UBA3, SLC25A42, H2BC27P, CTBP1, RAB18, NNAT, ITGBL1, TIMM8A, GOLPH3, UBTD2, RNPEP, FGF1, ACKR2, PPP1R9B, ZFYVE1, HSP90AB1, TMEM123,
PIK3IP1, ITGAV, TERF2, DDAH1, AURKAIP1, CACNA2D4, LARGE2, PLOD1, KCTD9, TAF1D, NHERF2, IL25, VAMP3, VTN, RIPK2, CREBRF, CHEK2, FMOD, TBCD, CLU, RANBP1, MGRN1, TNFAIP3, TMUB1, SMIM15,
B4GALT5, PDHA1, LRRN4, SLC6A7, AGRP, PCYT2, SLAMF8, STMND1, PRKCB, SLC5A10, NFATC2IP, NDUFS3, PRG1, TMCC3, SPINT2, RANBP9, ZKSCAN3, CIZ1, SF3A2, CRH, PSMA1, OXGR1, ELP3, MAP3K21, CACNA1B,
CLSTN1, TARDBP, OPTN, DNMT3L, OSCP1, PNKD, FCSK, MAB21L1, RNF220, DIMT1, DUSP6, PINK1, GTPBP8, KCTD7, LRIG3, MEIS1, ACADL, ITGA9, PPIL2, SPATA46, EVA1B, OR1D2, SHISA5, CCR1, PDXP,
CLDN7, ADGRF1, CDK17, SDCBP2, ACTL6A, NFATC1, IVNS1ABP, CPAP, PIF1, RPL19, AHCY, EFNA4, POU3F1, MAP2K6, IGFBP4, CC2D1A, STOX2, HERPUD1, NR4A1, ENTPD6, DDX49, GOSR2, CLCN7, CRABP1, SEC14L1,
COL4A1, ZNF280D, PFKFB3, EFS, IFT54, CISH, LCE5A, CA3, GDF15, CLTB, CDCA4, WIPF2, SPOCK3, AMBP, MICAL3, TRPM1, RNF114, KIAA0040, PPP1R3F, EDEM3, SPATA20, CCNT1, PDCD4, VDR, FNDC5,
ENTPD3, ASIC1, ASB8, MRPS2, PCNX4, HIC2, PCMTD1, JMY, PTPN12, HNRNPUL1, RXRG, AHR, DRG2, TTYH3, CNOT4, SMARCA5, AP5S1, LYSMD3, DPAGT1, ATN1, SLC25A28, NGEF, GRB10, PIAS3, MMP19,
RAB13, EZH1, UNC5C, PRRG4, RUNDC1, ST18, ALPK3, SMOC1, PIAS2, CORO2A, MYCBPAP, OR11H6, CHST8, SLC4A8, TNNT3, RAD9B, EMB, OGT, SLC6A11, MYL4, TCIRG1, METAP1D, NDC80, FBL, SOAT2,
RNF112, FITM1, MSH2, TACR3, AOX1, ADCK1, SMC3, PAX6, IRGM, CSRP1, GALR1, CREG2, ZNF354A, LDB1, RCVRN, CNGA2, IRAG1, HS3ST3B1, SPPL3, TBX19, NCAPH2, CCDC54, NDUFS5, RGS8, NEK8,
ANKRD17, MTHFSD, NOBOX, AGER, U2SURP, OASL, SPMIP6, KLC2, STX6, AJUBA, BTF3L4, RAC2, AFG2A, EIF3D, AACS, ARID5B, CBLC, BAZ2A, TNF, WNK2, TMEM63B, GPR143, ACSL4, ETV3, ZBTB39,
SLC6A6, LBR, KRT19, SLC7A4, AHCTF1, MYO3B, ARL4A, SSR1, CARM1, PADI4, TEX2, SLC36A3, UNC5D, RPL15, DNAAF4, PRKACA, GID4, SHISA6, HASPIN, ALPG, ARPC5, RASGRP4, BTBD9, AKAP8, WRN,
PCGF5, LAMC1, ARL6IP1, NDEL1, RBBP6, TMEM39B, LDLRAP1, CLDN3, HINT1, PLA2G2D, HNRNPK, ADCK5, HYOU1, ACSM3, RAG1, AVPI1, RCSD1, AAR2, DDC, PROC, BUB3, TRAPPC4, FDPS, MAPK1, ZNF207,
LRRC1, PPP1R21, ZBP1, PIK3C2A, PLCXD1, SDF4, COG1, RETSAT, CDH13, TPP1, MED22, TNS4, DNAJB12, USP12, SLIRP, ATP6V0A1, ANAPC1, EHD1, MED30, C3orf70, KRT9, PPT1, SSBP3, MFGE8, P4HA2,
TRPC5, PAWR, ZIC3, PROSER2, CD63, RNF145, DPP9, GPAM, PTBP1, CNTD1, EN1, RAB31, FRMD8, FERMT2, ZFP91, PACSIN3, TRMT9B, JARID2, PSMB2, PICALM, SOD1, ARHGAP30, PLEKHG3, TMEM154, PGS1,
ORC1, UBLCP1, WDR35, SYNGR3, ARL4D, MSRA, KLK3, WNT2B, WSB2, LRRC8D, SLC7A1, DZIP1L, CAPN12, YARS1, TMEM17, KLK1, SPIDR, GRID1, AKAP7, PLAUR, PLK3, ARHGEF3, CTTNBP2NL, MRPS34, WNT7B,
STT3A, RPS19BP1, RAD51C, GALNT10, CAPN10, IFNL2, TRMO, GATA6, MAP10, ESRRB, GSKIP, STK38L, PIK3CB, MLLT3, RAB8A, CCN2, KAT6B, YBX1, MAEA, TNIP1, PSMC4, MAPK8IP2, CTSF, SUCLG1, CPOX,
REM1, ZDHHC24, CXCR2, CASP12, CNR2, PSMB6, RECQL4, PRXL2A, EEA1, CASP8AP2, KIF2C, VAMP2, SLC15A5, CST11, GSTA3, IFNAR2, LIN54, FBXO3, PLEKHA7, STRADA, ARHGAP9, KRT7, SREBF2, IRAG2, ITGA7,
POLR3B, RFTN1, NAGS, CMTM5, H2BC4, UQCRB, RALY, JUNB, SLC12A4, MLLT6, MTNR1B, DUSP2, GATB, OTUD6B, RNF32, HOXA10, GGT1, ALOXE3, CXCL14, MRPS25, CMA1, RAP1A, CDKN1C, CCL22, TPT1,
OXCT1, MB21D2, SIRAL1, WASHC5, CCT5, KIF17, EIF4ENIF1, AURKA, PDE4D, SH3RF2, HMBOX1, ZFAND2A, CD3E, RAB7A, PLA2G7, TMEM200A, GAPDHS, SLC30A9, LGALS3, HOXC13, ASB15, FHIP1B, COL17A1, TAC4, DNAJB6,
AHRR, LRRC4B, ERVFRD-1, TM7SF2, STARD10, NOCT, DMTN, SNRPD2, KAT7, S1PR2, CYP46A1, AP1M1, SQLE, GABRG3, TRIM71, CCDC184, CCP110, STK40, TKT, HSP90B1, SNTG2, METTL16, NIPBL, MYC, SRRM1,
APOOL, MUC20, RYR2, HTR2A, LITAF, KAT8, POLR3GL, SV2B, PREP, EEF1AKMT2, PAPSS1, DYSF, BZW2, PGM2L1, CAMK2A, TMEM268, CHD4, SGCD, FSTL4, FPR2, AAMDC, UCHL3, CSNK1G3, TCF20, SCMH1,
HLCS, SPNS1, EFL1, ADAP2, CCL1, PODXL2, CDKN1B, SLC38A4, PTK2, DCLK2, RPS12, TCF3, SULF2, ZNF516, RRM1, TLK2, ZFPM1, ATP2B4, CANX, SPTSSA, WEE1, EIF3E, RAB17, TJP2, ZDHHC17,
TMED10, MBD1, UCP2, ZMIZ1, DDX39A, GRAMD2A, ALOX5, SPICE1, GUCA1A, HOXB4, CRYM, KATNA1, TXNDC12, EPCAM, RGS5, PAX1, STK3, GNG13, ZNF202, MTERF4, DUSP10, ITM2B, TTN, HPCAL4, SLC2A6,
ARSA, KCNH6, ANLN, FOXO6, TRIM21, BLOC1S1, ODC1, MARS1, DLX4, PIK3C3, HOXD8, FECH, NELFE, NR5A1, NPPB, SGCB, NELL2, SRPK2, MARCHF10, NHSL1, KCNS2, GNG7, GCLC, NNMT, C14orf180,
KIF27, INSL5, CLN8, SLC25A12, HNRNPLL, FTH1, BECN1, PLA2G1B, CARD14, CREB3L3, SLC45A1, C5orf24, TBCA, CRIP2, SPATS2, KCNK1, POLE, AK1, KLHL30, ABHD2, ENTPD4, MAVS, DLL1, RAC1, DLG1,
CSNK1E, SLC36A1, ASB14, MAMSTR, ST6GAL1, THAP12, APBB2, PRKAR2B, HEY1, GALNT18, LSM4, MATR3, NXPH2, SLMAP, ZNF790, FADS6, AKIRIN1, KRT75, TP53RK, TRPC3, BCDIN3D, BORCS6, USHBP1, DNAAF19, LRRC14B,
KHNYN, PTPRT, SPTY2D1, COX6C, CLTC, DAPK1, PTPRG, SUGCT, WDR45, SLC4A1AP, TMEM143, LPIN2, LZTS2, ADAMTS5, PGC, SPARCL1, FASLG, CREBL2, MLEC, OPRD1, B4GALNT2
